# HES7 (hes family bHLH transcription factor 7)

Organism: Homo sapiens
Source: ChEA3 tissue library, urinary
Content: genes co-expressed with the factor in samples of this tissue

Co-expressed genes (300):
PPP1R26P4 RP11-584P21.4 RP11-475E11.9 AC005559.3 SNHG32 C19orf48P IGLVIV-65 AL022578.1 REXO1L12P RFPL4AP1 Z95114.7 NMNAT1P5 OR52J2P U91328.2 RP11-262M14.2 AC004066.2 ABCB5 CH17-39B16.2 DIRC1 ZNF324B ZSWIM2 RFESD RPL12P39 CTC1 TMC5
SPATS1 RP11-493E3.2 USP12PX GXYLT1P2 AC104389.2 RP11-49P4.7 RPS3AP41 RP11-109L13.5 AD000671.6 FGF6 RP4-808O4.2 FAM221B RP11-540D14.8 BPIFA3 SAXO1 CYLC1 PMS2P2 CTD-2554C21.1 LA16C-306E5.1 PMS2P7 CUL1P1 RP11-24M17.5 RP3-468K18.7 RP11-76E16.2 RP11-119H12.5
RP11-342F17.2 RP11-66N5.2 CTD-2192J16.24 RP4-575N6.2 HSPE1P5 SETP5 RP3-407E4.3 MTND2P16 AP000857.2 RP11-701H24.9 RP11-529A4.12 RP11-257K9.8 TRAV13-2 RP11-1099M24.8 RP11-481H12.1 RAC1P1 PAGE4 MARK2P6 CENPCP1 CTD-2560C21.1 CTD-2006C1.13 C2CD4B RP11-54F2.1 RP5-890O15.3 AC009517.2
OPALIN SCAND3 ZNF628 MTND4LP30 RBM14-RBM4 H2BC6 RP11-435I10.5 C12orf57 GOLGA6B AC078899.3 H3C6 ZNF75A ZBED8 RP11-236P24.1 TCF3P1 RPL21 MAGED4 C19orf67 DBP AL358852.1 SEPTIN7P9 CLDND2 MADCAM1 UST KNCN
CYP11B2 ETV2 CTD-2553L13.7 Z83313.1 RP11-210K20.6 RP11-345J4.3 COQ10BP2 CBX3P9 CTD-2515H24.1 AC104389.1 WRAP53 UBAP2 RP11-201K10.3 NPIPB7 HTATSF1P1 EEF1A1P33 SUMO2P17 PABPC1P12 RP11-618N24.1 RPE65 FSCB RBMX HSPB3 SHF SLC22A10
RP11-229P13.27 TTC33 FCGR2A PROCA1 RP11-178C3.8 LNP1 CYB5D2 FAM86GP RPL21P120 RP11-490H24.5 NDUFS7 CCNL1 HES5 H2BC7 RPL23A C17orf78 RTL1 TRO FAM90A17 KLF4P1 LIN37 SDR42E2 HOXD12 AC037459.4 TPMTP1
HPGDS RP11-1084J3.1 RP11-196G11.1 ZNF565 DEFA3 CASP5 HOXA10-HOXA9 TEX22 CTD-3222D19.2 H4C9 CH17-270A2.2 AC018892.9 GNL3 TBX5 MRPL55 AC004980.7 RP11-628J14.1 HOXB1 FDXACB1 H2BC15 AC004386.4 CRYZP2 C19orf44 DNAJB5P1 ANKRD34A
NOP58 ING1 MRPS28 CSKMT FUT7 PDGFRL GPR62 CCAR1 BLTP3A INHBC AC010522.1 AOC4P TMEM107 TBC1D23 CTD-2105E13.6 H2AC8 ZNF566 FSD2 ZNF575 RHOQP2 RP11-211G3.2 FAM163B RP11-259P6.3 RPL31P58 CTA-351J1.1
CSRP3 RP11-383F6.1 MORN5 AMYP1 RP11-564A8.4 GBP1P1 MYBPH SLC16A14 ASB2 RP11-255B23.1 RP11-380I10.2 RP11-397J20.1 SLU7 SNHG33 TTC23 PELO MXRA5Y TMEM253 H4C15 LRRC37A3 FCF1P5 DKC1 KIF4B MAPK9 RP11-446H18.1
C10orf105 RPS2P45 RAP2CP1 MAB21L1 ZNF540 RP11-424C20.2 IGSF9B SLC38A6 NPM1P14 BIN3 HYAL3 UBQLN4P1 MPL DDTP1 AC011530.4 NEK8 CTD-2021A8.2 CCT6B DOK2 PRDM8 RABGGTB H1-12P GTF2IRD1P1 CDNF NOP56
AC000089.3 CTD-2006C1.10 ZC3H11B RIMBP3B ADAM1A AQP10 RP11-154D6.2 AKAP3 H2BC10 CTD-3148I10.9 FP325331.1 SLC15A5 PITX2 MYF6 PPP1R26P1 RP13-228J13.5 IFT57 CETN3 CDC5L MRPL37P1 CCNK H3-7 TMPRSS5 LRP2BP CDC42SE1
NOXO1 ALG14 EEF1A1P30 MEX3B KCNA6 RP11-302B13.1 CTD-3092A11.1 RP3-468K18.5 HMGB3P22 KERA CFAP77 ASB5 ZNF586 MTERF2 H3C11 SKIDA1 SUGP1 WIF1 SCUBE2 MYL1 GXYLT2 CDH19 CEP83 RP11-729L2.2 HNRNPRP1
